TXN (Homo sapiens): relations recorded in MSigDB transcription factor motif sets

TXN has its expression controlled by JUN; POU3F2; REPIN1; SP1.